Organism: Mus musculus
Source: Gene Ontology annotations
Aspect: biological process
Evidence codes: IEA electronic annotation; ISO sequence orthology

Genes annotated directly (4):
- Abcc8 (ATP-binding cassette, sub-family C member 8): involved in, ISO
- Ifnb1 (interferon beta 1, fibroblast): involved in, ISO
- Sh3gl2 (SH3-domain GRB2-like 2): involved in, IEA; ISO
- Vegfa (vascular endothelial growth factor A): involved in, IEA; ISO

GO term: negative regulation of blood-brain barrier permeability
Any process that decreases blood-brain barrier permeability, the quality of the blood-brain barrier that allows for a controlled passage of substances (e.g. macromolecules, small molecules, ions) into and out of the brain.
Identifier: GO:1905604
Synonyms: down-regulation of BBB permeability; down-regulation of blood-brain barrier permeability; down-regulation of blood/brain barrier permeability; downregulation of BBB permeability; downregulation of blood-brain barrier permeability; downregulation of blood/brain barrier permeability
Parent terms: is a negative regulation of vascular permeability; is a regulation of blood-brain barrier permeability
